Organism: Escherichia coli K-12
Source: Gene Ontology annotations
Aspect: molecular function
Evidence codes: EXP inferred from experiment; IBA biological aspect of ancestor; IDA direct assay; IEA electronic annotation; IMP mutant phenotype; TAS traceable author statement

Genes annotated directly (8):
- adk (adenylate kinase): enables, IEA
- eptA (phosphoethanolamine transferase EptA): enables, TAS PMID:12184950; IBA
- eptC (phosphoethanolamine transferase EptC): enables, EXP PMID:23372159; IMP PMID:23372159; IBA
- lpxT (lipid A-core phosphotransferase): enables, IDA PMID:18047581; IEA
- opgE (phosphoethanolamine transferase OpgE): enables, IBA
- ppk (polyphosphate kinase): enables, IDA PMID:9012801
- ppsR (phosphoenolpyruvate synthetase regulatory protein): enables, IEA
- yhbX (putative hydrolase YhbX): enables, IBA

Further genes annotated to more specific terms (11):
- phnN (ribose 1,5-bisphosphate phosphokinase)
- gmk (guanylate kinase)
- tmk (Tmk)
- yghR (putative ATP-binding protein YghR)
- uspG (universal stress protein G)
- ndk (nucleoside diphosphate kinase)
- cmk (cytidylate kinase)
- thiD (bifunctional hydroxymethylpyrimidine kinase/phosphomethylpyrimidine kinase)
- thiL (thiamine monophosphate kinase)
- yghT (putative ATP-binding protein YghT)
- pyrH (UMP kinase)

GO term: phosphotransferase activity, phosphate group as acceptor
Catalysis of the transfer of a phosphorus-containing group from one compound (donor) to a phosphate group (acceptor).
Identifier: GO:0016776
Parent terms: is a transferase activity, transferring phosphorus-containing groups
Child terms with annotated genes: nucleoside diphosphate kinase activity (2); phosphomethylpyrimidine kinase activity (1); polyphosphate kinase activity (1); thiamine-phosphate kinase activity (1); ribose 1,5-bisphosphate phosphokinase activity (1); polyphosphate:AMP phosphotransferase activity (1); deoxynucleoside phosphate kinase activity, ATP as phosphate donor (4); nucleoside monophosphate kinase activity (5)
